Organism: Homo sapiens
Source: Enrichr library Virus-Host PPI P-HIPSTer 2020
Set type: human proteins that interact, or are predicted to interact, with a virus or viral protein
Resource: http://phipster.org/

Genes (32):
- BRCA1 (BRCA1 DNA repair associated)
- CSNK2A1 (casein kinase 2 alpha 1)
- DPPA5 (developmental pluripotency associated 5)
- EGFR (epidermal growth factor receptor)
- EGR1 (early growth response 1)
- ELAVL1 (ELAV like RNA binding protein 1)
- ESR1 (estrogen receptor 1)
- EZR (ezrin)
- FN1 (fibronectin 1)
- GLIS3 (GLIS family zinc finger 3)
- GRB2 (growth factor receptor bound protein 2)
- HDLBP (high density lipoprotein binding protein)
- HNRNPK (heterogeneous nuclear ribonucleoprotein K)
- IGF2BP1 (insulin like growth factor 2 mRNA binding protein 1)
- ITGA4 (integrin subunit alpha 4)
- MSN (moesin)
- PCBP1 (poly(rC) binding protein 1)
- PCBP2 (poly(rC) binding protein 2)
- PFAS (phosphoribosylformylglycinamidine synthase)
- RAD23B (RAD23 nucleotide excision repair protein B)
- RB1 (RB transcriptional corepressor 1)
- RBL1 (RB transcriptional corepressor like 1)
- RBL2 (RB transcriptional corepressor like 2)
- SMAD3 (SMAD family member 3)
- SQSTM1 (sequestosome 1)
- SRC (SRC proto-oncogene, non-receptor tyrosine kinase)
- SUMO1 (small ubiquitin like modifier 1)
- SUMO2 (small ubiquitin like modifier 2)
- TRIM28 (tripartite motif containing 28)
- UBD (ubiquitin like modifier D)
- VARS1 (valyl-tRNA synthetase 1)
- VCAM1 (vascular cell adhesion molecule 1)

Gene set: Human papillomavirus 141 transforming protein (gene: E7)
